# pyruvate dehydrogenase (acetyl-transferring) activity

Organism: Macaca mulatta
Source: Gene Ontology annotations
Aspect: molecular function
Evidence codes: IBA biological aspect of ancestor; IEA electronic annotation

Catalysis of the reaction: N(6)-[(R)-lipoyl]-L-lysyl-[protein] + pyruvate + H+ = N(6)-[(R)-S(8)-acetyldihydrolipoyl]-L-lysyl-[protein] + CO2.

Genes annotated directly (3):
- PDHA1 (pyruvate dehydrogenase E1 subunit alpha 1): enables, IEA | contributes to, IEA
- PDHB (pyruvate dehydrogenase E1 subunit beta): enables, IEA; IBA | contributes to, IEA
- PDHA2 (pyruvate dehydrogenase E1 subunit alpha 2): enables, IBA; IEA

Identifier: GO:0004739
Synonyms: pyruvate dehydrogenase (lipoamide) activity
Parent terms: is a oxidoreductase activity, acting on the aldehyde or oxo group of donors, disulfide as acceptor
